# HCC95

Organism: Homo sapiens
Source: Harmonizome dataset CCLE Cell Line Gene Mutation Profiles
Set type: cell line
Association: gene-cell line associations by mutation of gene in cell line
Measurement: gene mutation by hybrid capture sequencing

Genes (86):
MAP3K1 KLK7 YES1 MTUS2 JAK1 TFRC PRKAA1 CXCL12 EXT1 MYO3A NR1H2 CREB3L2 SNX19 NEK3 TLR3 MAP2K5 NCAM1 MAPKAPK3 PICALM DGKB CEP43 LTK AKAP12 EIF2AK3 FMN2
FN1 ITPR2 STK25 MAPKBP1 ILK VEGFC ITGB4 FLI1 PTK6 SYK MAP4K1 MKRN3 ADGRG4 GRIA3 RHOA MAP3K14 TTBK1 REM1 EIF4A2 PRKG2 RARG NPM1 ALS2 WNK1 AKAP9
TSC2 NFIA FANCA PGR MAF CACNB2 DACH1 ADAMTS2 TNK2 RECQL4 KMT2A AXL HNF1A KNL1 WEE2 ADCK5 MTCL1 MAML3 TMEM123 TTN EIF2AK1 EPHA6 BIRC6 MAPK11 CDK11B
STK32A DAXX ADAM28 PPARA CLTCL1 LMNB1 GNAS RPS6KA5 KDM5A TNNI3K PRKDC
